Organism: Homo sapiens
Source: DSigDB
Evidence: text mining of abstracts

Genes named with it (5):
- F9 (coagulation factor IX): PMID 21717332, 20609247, 20107983, 22831920, 22130671, 22130671
- RGN (regucalcin): PMID 20152811, 20152811, 22401958, 22401958, 20329768, 20329768
- AATF (apoptosis antagonizing transcription factor): PMID 22024239, 22982776, 20034559, 21185910, 20227398, 22160885
- ACHE (acetylcholinesterase (Yt blood group)): PMID 21453753, 20178819, 22197972, 23581557, 20888407, 22309910
- PON2 (paraoxonase 2): PMID 21597641, 20859933, 22160885, 22160885, 21382471, 20000741

Compound: Isoflurophate
